Transcription factor: CBFA2T2 (CBFA2/RUNX1 partner transcriptional co-repressor 2) (part 2 of 2)
Species: Homo sapiens
Database: TFLink, small- and large-scale evidence

Targets, continued:
MAN1A2, HUS1, GTF2I, THAP1, HMCN2, DRG1, PLEKHA3, IL25, RNASEK, KHDRBS1, CEPT1, ENPP3, TEX14, SMG7, LIN37, ACBD4, INTS11, FAF2, CRB2, RC3H2, DPM1, CLTCL1, FBXO44, SUPT7L, SHISA3,
GPC2, AK9, TPGS1, SEMA6D, GNAI3, IL19, ZNF84, LYG2, SLC52A2, BEST4, CFAP52, BRD9, BRMS1, MAPK8, SLC25A34, SPTBN4, AUTS2, RMC1, PPP1R14B, COXFA4, XRN2, MGME1, IGF2BP3, INTS13, COG1,
SPAG7, CUL5, KCNA5, GPT, SPATA12, LEPR, PGBD3, RPS28, L1CAM, KRT86, LBH, WNK4, SNED1, STK10, HSPA14, LRRC71, EME2, RACK1, CCR10, GNA14, APOBEC3D, PCLAF, PKN1, FRMD4A, HOXC13,
CDKN2C, HOXB13, SLC6A2, NUP210L, FOXC1, NOTCH4, MAP3K8, SLC18A2, COL23A1, FFAR4, RNF181, TRIM46, PREB, KAZN, LATS1, EIF2B5, CLCF1, TGIF2, ARF5, PLEKHM2, TMEM204, RAB21, MRPL30, ARL16, ADIPOR1,
TBC1D10A, PIM3, SPDYC, PRKD1, FAM3A, OCSTAMP, C1RL, MAP1LC3B, DHRSX, FHL3, OGFR, TSNAX, ZNF431, CAPS, CA12, PPT1, GABARAP, EMC6, RNF115, PAF1, TIMM8A, PLA2G2F, ACTR1A, ISLR2, CD207,
NME1, PIK3R1, USF1, DMRT1, KHDC4, PDCD6, PKDCC, FASN, HNRNPH2, SYCN, PPP2R2A, NLGN2, PLEKHF1, MPZL1, OGDHL, KLF1, CTNNA2, PPP1CC, CRABP2, RSL1D1, AK1, CHST14, PRPF3, LRRC32, CD33,
RBM45, USH1G, GPHRA, CMC4, RHNO1, RRM2, XAGE3, HTATIP2, DENND6B, HERPUD1, POLR1G, CA2, QTRT1, FDXR, RGCC, AIG1, KCNA1, AACS, ATF7IP, SIX5, CARD14, C22orf46P, CAPN10, ZNF322, APOC1,
CHRNA5, UBFD1, PPFIA3, ECHDC2, MED18, MRPL9, RASGRP2, SRSF10, TOR3A, GEMIN8, SPRED2, SLC6A9, POLR1A, GUCA2B, TRIM10, NLK, ZBTB37, SBNO1, UGP2, LRRC36, ZBED11, RBM24, GCKR, PRDX6, ZNF16,
RPL7L1, ZNF608, KBTBD8, IMPACT, SCNN1B, HSD11B1L, TRIP4, PLS3, NOCT, MRGPRF, OLFM2, POLK, ENAM, LTAP1, SCAMP1, TBC1D13, CYP3A5, DEPDC1, EIF5A2, FAM110A, CRLF1, FAM180B, NFX1, SBK1, RANBP1,
YIF1B, TEX44, MED9, DENND2D, PARP6, CD63, GPN2, MAN2C1, LTBP3, PPP1R37, LMNB1, PDZK1, KCNK1, C19orf38, FCER1A, FAAP100, SOX2, SFPQ, TUBA1B, RFESD, RPL18A, HAPLN3, HINFP, DDX3X, EMC3,
RPL8, KIF11, BEND3, VPS41, DNAJC13, LIN52, COQ5, MRPL55, USP51, FUT6, SMAD5, OTULIN, TTC33, TSEN2, PNPLA8, EHD1, BAIAP2, BCAS4, HYKK, DRAXIN, CABP5, SPCS2, ABL1, WRAP53, SLC18B1,
GABRB2, TFEB, CACNA1G, SH2D3A, CCDC43, NCOA4, KATNBL1, GDF2, NOP10, DRG2, GRAP2, CIMAP1B, H2BC26, ACP5, CENATAC, FBL, MGAT2, PAQR6, TNRC6C, IRAK4, NUDT8, ATP6V0E1, RIC1, ATP5F1E, UPK2,
AQP5, ICAM5, KIRREL2, INPP5K, ARMC7, FGGY, TOP3B, REPIN1, FOXH1, MEX3B, POMT2, UQCC3, KRT19, VPS28, AIRIM, ABCA7, SPMIP8, ZC3HAV1, ACVR2A, CAMK2G, TMEM160, FNIP1, SNURF, EVA1A, SMIM1,
NANOS3, TMBIM1, MYBPC2, PDE9A, GRK2, KLHL28, MAU2, PRDX5, FBXL5, ARFGAP2, SEC23IP, HTR6, TMEM64, TMEM74B, HECW2, CREBRF, USP3, HUS1B, PLB1, NXPH4, HGSNAT, DPP3, IKBKB, SMC4, EDN3,
LRRC47, NTN5, PCP4, MAGI1, CST9, RNF19B, THEM4, ZXDC, LCN8, NUP62, ICMT, CCT4, RANBP10, WIPI1, AGAP4, MIP, CLCN7, PPOX, LRBA, ST7, KLHL17, BMPR2, FKBP7, ETV4, CSK,
POU3F4, CTRB1, C17orf75, STARD10, CAT, TMEM42, ZNF32, TOP1MT, SDHD, ALAD, HMGN4, RUNX1T1, FGF3, C12orf43, UCKL1, NDUFA12, SUB1, MRPL49, ATP6V1A, MYL9, CDHR2, STPG1, ALKBH7, TNC, SSR4,
TRAPPC9, PRDM6, SUPT16H, CPSF4, DMTN, LAG3, DUSP1, NT5C2, USP8, PNRC2, ZFYVE26, BAIAP3, TTLL6, ARMC9, TRPV3, ELOVL1, FAF1, EIF3D, P3H3, KLK10, ZBTB48, CEP164, CHRNG, LAMB4, GSPT1,
FOSL2, CCDC27, RRAS, HPS3, JAK3, SYTL5, BNIP3L, TCL1B, PDE12, BPTF, MLN, RO60, SMAD6, CD14, NPL, HJV, NTN1, PABPN1, CCDC97, UTP18, BCL2L11, STON2, SLC25A38, CYB561D1, LAMA5,
RNF146, ARHGEF12, TIAM1, AVP, IGHMBP2, RPL22, BEST2, PNPT1, HELT, KDM3A, VGF, TMEM198, UPF3A, HAVCR2, GAL, TMEM213, ANKRD9, THNSL1, SELENON, SLC35B3, PHF8, STIP1, NCDN, COMTD1, SLC25A46,
UROS, CLCN2, ERLIN2, GLT8D2, RAB3IP, KRABD3, PMFBP1, SACK1A, FRG1, ACOX1, FADD, CANX, TUBB2A, PTPRU, NAA11, UQCC6, UXS1, ATP1A2, MYL3, ACAP3, MOB1B, SLC23A1, PIK3C2A, FGF5, PROC,
KIF14, BBS9, REXO2, SLC30A6, PJVK, ZFP90, MARK4, PIM2, PARD6A, NPTXR, TMEM187, PRAG1, CHMP4A, CIB3, ATP6AP1L, ARL2, VEGFB, PGAP2, SNX21, RPL13, NTHL1, TNS2, IL18RAP, TMEM238, SCAMP5,
UBE2V1, COLEC11, PASK, PC, SFT2D1, PCDH10, OSCP1, KCNAB1, DGAT1, MSI1, KCNJ12, ALDH5A1, MDK, MN1, CSMD2, FAM76B, IP6K1, ZNF433, ANAPC15, NAGPA, TTC31, MAP2K3, GABPB2, GBP6, EEF2,
MBD5, GPS2, SMOC2, KIF26B, DYNLT5, SSH3, FAM13A, BCL6B, SIGLEC1, MAF1, ATP5ME, NPHS1, YBX2, CACYBP, MLF2, XRCC6, SLC31A2, NUP214, UBE3A, ARHGEF40, SF3B4, MKX, WBP4, SLC25A21, STAU2,
DNMT3L, ADNP2, GSDME, P2RX4, BGLAP, LDB2, TRIM41, SACK1F, LTBP1, SLC17A2, NUDT9, RFXANK, PPP1R16A, PKLR, ISG15, TMEM59, MEIS1, METTL3, ACADVL, IGLV6-57, SLC17A5, INTS4, BID, CRYBG1, SACK1E,
RECQL5, SH3TC1, GJB4, CCDC107, FNBP4, CALM2, LGI2, MYF5, STOX1, CTSE, CPSF1, ARF3, HES2, EIF3A, ENY2, CRACDL, UBN1, TAF5L, LAMP1, CCNP, MAP3K12, PDE4C, ULK3, ATP2B1, TOMM34,
CNOT10, EBNA1BP2, L1TD1, ATP6V1E1, GLA, IGF1R, SREK1, IL5, PCED1A, TP53BP2, TBC1D9, TIMM10B, CCDC28A-AS1, SRPRB, SYPL2, TFAP4, TNFRSF1A, FOXRED1, FUBP3, FOXP4, F2RL3, PRAC1, SLIT3, KIF25, ENOPH1,
GMPPA, RIC8A, PSMD9, SYNRG, TBC1D22A, TPCN1, LYL1, DAP, EOLA1, CCDC125, CNTNAP1, QKI, LBHD1, DYRK2, SLC26A8, ZNF185, DNAJB12, CD55, PRKRA, ZNF354C, DDR1, FUS, ARRDC1, SORT1, GABBR2,
MIER2, WDR75, KDF1, PHACTR3, AHDC1, C3orf85, MYO1C, MKLN1, TMEM14C, METTL26, D2HGDH, PLCD3, IGF2, PPP2R5A, IL1RAP, CLIC2, POLR3D, ANAPC2, FBLN2, EIF4E, OLA1, DNAJC14, FXYD3, TNIK, CD59,
SEL1L3, CCDC32, UTP15, GUCY1A1, RABEP2, NUP210, SMTN, MECR, RPS6KA1, C10orf53, SHBG, CCT3, FLAD1, CYP4V2, PKD1L2, POU3F1, TBC1D31, ZNF320, HOXB6, NEMP1, IKBIP, IRX4, SPNS1, AP1S2, SP9,
AHCY, ZEB2, ESF1, IMPDH2, PTBP1, GDF7, USP14, MYBPH, CST8, SPACA6, MIXL1, BRD2, DRAM2, SUMO1, RGS5, USHBP1, ZHX3, UHRF2, C1orf232, HERC5, UQCR11, EIF4B, NUP188, SLC45A1, DLGAP3,
AFG2A, ATG5, STT3B, DOK3, LTBP4, ACAD10, GJD4, ELP3, HBP1, RPA2, LEMD1, SFXN3, ATP13A4, FDX2, S100A2, HTRA2, NELFB, TTC39A, KLHL25, STKLD1, LRRC27, SPATA3, ATPAF2, LRRC55, MAN2A2,
BIRC7, TLX3, ARHGEF4, SLC24A1, MAP4K2, EIF1B, EVA1B, SDC1, DENND2A, RETSAT, TMEM126B, GNL2, UVSSA, SCMH1, BSG, ABCG2, SLC35E3, ORAI2, PHC3, RNF227, SYNPO, PHLPP1, RAP2A, MAP4K1, CXCR4,
FHAD1, MRPL18, DYNC1I2, SEC23A, ENKUR, DSTYK, TIGD1, UNC93A, STK40, ASF1A, DLX1, TPP1, RPRD2, NFKBIZ, TMEM9, EPN1, GUF1, EPB42, SAMD5, COL18A1, STX16-NPEPL1, PLA2G6, PPP1R2, PKN2, DHRS12,
KAT14, KCNH3, MRPS11, FLVCR2, ATG4C, KPNA4, TLR5, PLEC, PRR14, CREB1, GAS2L1, NR1H2, TMEM116, BHLHE23, GSTM4, HMGB1, EXOC2, SLIT1, ZNF839, TESK1, KIRREL3, CLP1, RAB5IF, MZT2B, FIGN,
RHD, HENMT1, RUNDC3A, TMEM79, RTN4RL2, LBR, KANSL1L, PPM1M, POLG2, POLE3, PALB2, FBXO42, OSER1, PANK3, ZNF664, MAP3K6, BCL6, CENPP, AMPD3, SLC35A5, BCDIN3D, PAFAH1B2, RNF44, CHMP7, TMSB15B,
GIGYF2, NAGLU, DGKZ, TUBB3, TMCC3, MARCHF6, COMMD3, MED13L, TSSK3, EFNA4, ASAP2, RNF10, TIGD2, DLX6, PPBP, SNRPA1, PAX7, PHC2, RABGGTA, C20orf203, ANAPC5, KIF2A, WRAP73, ZNF621, ERP29,
F11R, RBM12, COPS2, NQO2, CPED1, CEBPA, TTC34, KLF13, DLG1, TRIM16, DUSP6, RAB11FIP5, EFCAB7, GET4, MCC, PDK2, ARVCF, TCEANC, USP6NL, IFT46, SLC14A1, MYO18A, EGFLAM, SGSH, GLRX,
SERPINB6, FNDC5, PSME3IP1, GAPDH, CD70, ANK3, MAP1LC3B2, AKAP12, REV1, MUS81, HPCAL4, KRTAP10-4, NUP50, KCNG1, PRKCZ, BCAR3, CELSR3, SNAP25, FAHD1, TTLL12, C7, SNPH, COMP, ADAM30, TRPV4,
SOX14, GOLGA2, UBR4, KCND1, CHST11, ZNF473, RTEL1-TNFRSF6B, PALM2AKAP2, ZNF528, TAMALIN, VIM, DPM3, C19orf47, GAB3, BRICD5, NIPA2, THBS2, KIAA0319L, WDR86, ZNF165, SMIM5, TFR2, RIF1, RILP, NBPF3,
DERA, ADD1, MED28, FNBP1, CCDC138, ZNF667, SHMT1, DHX40, ZSWIM9, LMNA, ZNF33B, SH2B3, SMC1A, CPSF4L, MS4A6A, PURG, CDK2AP2, ZNF578, MRPL20, CNDP2, HIF1A, USF2, ZBED6, EPN3, DHX35,
SPA17, DOLPP1, OPRL1, FAM53C, PRICKLE3, IL13RA1, TEX52, ADGRG7, RAN, BARHL2, MTCH2, TRPV2, PTK6, ATP6V1G1, LBX2, MSTO1, GAN, DICER1, LAD1, SDK2, DNAI3, WDPCP, CLK3, FRY, FARP2,
YBX1, HS2ST1, PGD, FAM131A, COXFA4L2, EME1, PTEN, PES1, CDKL3, MS4A3, OSTM1, POMC, CRB1, TAF6, RAB5A, SLC26A4, ALKBH4, TMCO1, PPP1R12B, SNAP29, TSNAX-DISC1, CHRD, ENPP5, SAP18, RAB2B,
UBE2Q1, C16orf86, METTL25B, CBX6, CBX8, ZNF7, SLU7, GCN1, PHF20L1, PLCB3, SPNS2, ARHGAP12, SYNDIG1, RAB18, BIN1, ALDH18A1, CPQ, FHL2, GMDS, RAB3IL1, LHFPL1, CDIN1, PCED1B, SNX1, HERC1,
LUC7L, SLCO6A1, SLC25A33, KCNS1, FRMD8, CDIP1, FSD1, RAB3C, CCDC24, KLK6, MLH3, CHST1, KAT5, VSIG2, TNFRSF9, BACE2, TMIE, RNASE7, MED15, TK2, CLEC16A, AADACL4, ALKBH8, GUCY1A2, GPR176,
GPR146, ELOVL2, SLC2A1, DDX6, PIM1, F10, C9orf85, ANAPC13, TEAD4, SAP25, CEP162, LOC440313, ADARB1, MRPL44, STK17B, HMGA2, RBM4B, DUSP10, NAP1L5, SLC5A5, SQSTM1, CD93, C8orf74, HOXC10, GLIS1,
ZNF525, ACRBP, APEX1, SNX32, WNT9A, STK16, FST, KCNJ10, SHANK2, STMN1, TRIM37, CLEC1A, HOXA13, ACOT7, TEN1, NCBP2AS2, ISG20L2, ANKRD12, ASCL1, ZNF260, CALM3, PHTF2, CS, ARRB1, SLC35B2,
UBE4B, SPESP1, EFHB, ISYNA1, HILPDA, NOL8, SLC2A4, TBATA, SENP3, PCM1, PRRC2C, ULBP3, CAMKV, CSE1L, PPFIBP2, TREML2, ST18, ADAM15, SPECC1, ADAMTS15, ATG10, TF, GFI1B, NDUFV1, CLSTN1,
SZRD1, PMS1, IMMT, NF1, AAAS, DGKD, BCAT2, DDX1, PIP5K1A, HMGN1, LOC402624, CATSPERD, EPHA5, ALDH3A2, CZIB, NCOA2, HK1, TMEM82, ACSM3, MBNL1, HNRNPF, LIAT1, C3orf86P, DOHH, CPAMD8,
TMEM80, AMMECR1L, LOXL4, LIN7B, NOTCH3, SPATA32, BUD13, RFX6, ZNF319, ZNF354B, TRIM6, RBAK-RBAKDN, CDA, GET3, PIK3R5, STK33, TEX38, SLC35H1, UBE3D, LY6G6F, EXOC3L4, CPN2, GSK3A, SNRNP40, PDPN,
CA8, SH2D6, RERE, SMG9, COA7, SPTBN1, EMC2, ATOH8, WDR6, CPOX, TRAF4, PISD, NCKAP1, ZZZ3, PRPF40A, RBM15B, TNRC6B, ZFYVE16, SLC19A1, MBLAC2, RMDN3, ST8SIA1, DLX2, ARHGEF16, EIPR1,
RPL26, ERFE, RFLNB, ENTPD8, S100A6, ISOC2, KAT6A, PRDM14, NPTN, RIMOC1, KRTCAP2, SCIN, ADSL, PCNT, DHX30, EDEM2, SF3B6, PLAGL1, TUBB, PHKB, GRK1, CACNA1C, DNHD1, CEP83, POGLUT1,
LDLRAP1, KIRREL1, LRRC24, PADI6, FBXO31, UBE3B, EMC1, ZDHHC24, FOXB1, HEMGN, TMEM68, ABCG8, RPL23, SNX16, GAD1, TLR9, NRK, LATS2, ATP5F1D, SAMD10, FNDC8, NUS1, TAFAZZIN, PHF3, ZFPM1,
SLFN12, REEP6, MXD3, KDR, LRRC37B, KDM6A, ZNF302, IL40, ETV3, SLC22A11, THOC6, NRDC, PCDH1, PAK6, FAM43B, STAT6, NRAS, MTNR1B, SEC63, NDUFAF3, RRP9, CAMSAP3, GUSB, BEX1, FOXD3,
SDE2, PKMYT1, KIF21B, ERP44, ARPC5, FAM216A, RPP25, GNL3L, OSGEP, TMBIM4, FNDC3A, PTPRE, PLSCR2, TPRX1, ZNF251, ALG8, INPP5A, SLC4A11, SCAMP3, PIF1, IGLV1-47, SPACA3, ANKS6, C19orf81, DHRS3,
MPV17, RIOK1, GIT2, GLYR1, CAMK2D, CCDC150, ATG4B, SELENOH, KLF10, KDM6B, CALCA, ATOSA, GPR157, CCS, GULP1, RRM1, AQP2, FTH1, ZNF287, SLC33A2, PDZD7, DGKA, SPOUT1, HTRA4, POFUT1,
NRL, PDSS2, INTS3, RPL19, LIMA1, ENTR1, CDC7, PXDN, TMCC2, CD164, IQSEC2, TMEM18, SDK1, WASHC2C, C4orf46, PPP1R16B, TMEM200B, U2SURP, CAST, ZC3H4, FAM174C, HSD17B1, GTF2A1, MAGI2, HES7,
RAD9A, DIS3L, PRKCSH, MPST, LMAN2, AFF4, DISP3, CFB, RAB29, TATDN3, KCMF1, CAMTA1, LRIG3, LINC03042, PLVAP, FOXO3, LYSMD1, DMBX1, HAGH, STC2, SLC38A8, C9orf43, SNX17, ETV1, TINAGL1,
CLIP1, RRAGB, FNBP1L, B3GNT2, TMEM14B, SH2D4B, ZNF454, UBA5, LDAF1, TMEM52, SLC2A4RG, METTL9, KAT7, KCNN1, GJC2, CETN2, NCOA7, TMEM161A, B4GALNT3, TIMELESS, ADCY2, INCA1, TMEM131, ATF7, SLC26A10P,
ISCA1, FOXA2, PLIN2, PCGF2, ATP6V0D1, PARK7, RSRC2, FKSG49, ABCC8, BBS4, ARL2-SNX15, GNS, C10orf105, CCDC184, LONRF3, TZMP1, CEP104, PHLDB1, SEC24D, HOXD12, CLOCK, CRYBA2, DQX1, FAM89B, NNMT,
CERS1, ANKS1B, OVCA2, POLA2, FIZ1, RETREG2, TAL1, ARK2N, VPS33B, DDX54, MCMBP, RASSF2, TRIM55, USP20, ADPRS, RAP1GAP, CNOT11, ATP2C1, TRAPPC8, KEL, TIMM44, SMNDC1, REX1BD, SFRP5, MYO1H,
DENND6A, FRAS1, RNF138, GFAP, TOLLIP, HOXC11, GPATCH11, MFSD2A, EIF4ENIF1, BAP18, ALDH2, CCDC50, TXLNG, ACAN, GLS, TRIP13, SKIC3, LMO4, MRPL27, TBC1D16, E2F7, PPP1R18, UAP1, KRTCAP3, HAUS2,
HSPB2, NRBF2, STIM1, DNAJB2, RUNX3, DERPC, SGPL1, NPRL3, SELENOF, FRMD5, FAIM2, SP110, NHSL3, PHF20, TMEM53, TRMT61B, RRBP1, CDH10, LPCAT1, PODXL, SLC25A12, SSH1, UBASH3A, SPSB1, GPR153,
TEPSIN, UBTD1, HLX, PPM1A, TMOD2, PEX11A, TRAPPC3, VPS53, ZNF527, LMO1, AMDHD2, OTP, ZNF296, SMUG1, PTGES3L, SMYD2, NCAPD3, UCP2, ETNK2, TMEM105, LCP1, CUX1, PHLDB3, SMIM39, RHOF,
F7, STEAP3, PLA2G4D, ATP5MK, ALG1, SFT2D3, KDM5B, SKP1, KHDC1L, PDXK, SYT10, FOXD1, SLC10A4, CNPPD1, VPS11, STX16, TMEM72, MRPL50, DDC, SNRPC, NBR1, ZNF507, PPIL4, GCSAML, KRT77,
RPS7, DYSF, EXOC3L1, NAT10, PPDPF, GALNT10, WASHC4, SOX3, PROCA1, PSAP, NR1D2, ACSL3, UBR2, UBE2D4, HOXB3, MAST4, TRAPPC4, NACC1, NPAT, TBC1D17, ANKRD11, DNAAF10, KIDINS220, MRPS23, SMC3,
RNF167, TIMM50, GTF3C2, TSR3, FOXL2, EIF2S2, COG6, AP5M1, SPSB4, FBLIM1, CFAP58, RCBTB1, SRMS, TRAJ25, CPNE1, GYPB, CYP4F3, GMFB, HELQ, ARTN, MSH3, TRIM6-TRIM34, ENOX2, TAFA2, PIP4P1,
ITGA2B, LCN12, OCLN, HELZ2, PRPSAP2, JUN, GPR61, CCDC90B, TMCO4, VAPA, ARHGEF17, TRIO, MIF4GD, HOXD9, SPTB, UAP1L1, CIAPIN1, SLC35E2B, SIM1, MYL12A, ARFIP2, GPR17, NAPEPLD, B3GALT6, UBE2S,
BROX, MAN1C1, SLC29A1, GTF3C1, CACNA1S, AATF, PEBP4, CHP1, RCCD1, ABCC5, COX5A, CEND1, IDH3B, AKAP13, FKBP8, CYP27A1, KCNH8, PHB2, RUSC1, NPM2, MAX, FNDC1, ZBTB1, USPL1, HADHA,
PLK3, RBM23, IL17RA, MED29, ALDH3B1, DUSP29, TRIP6, SRRM1, FAM187A, RAPGEF6, SPEM1, PNCK, NPR1, MUC16, VPS16, DUSP21, G6PC3, TOMM20, TBK1, KRTAP4-6, RESF1, HCFC1R1, KLHL30, FOXD2, LRRC41,
CCNJL, EARS2, EPOR, HYI, SBF2, PRUNE1, AP5S1, PCBP1, TPM2, IKBKG, DPH7, HSPE1-MOB4, GALK2, OPHN1, TRMT13, CD2BP2, PRMT9, NIBAN3, MOB3C, IRS1, TSPEAR, CDYL, APOA5, ABHD14B, SLC9A8,
MBTD1, DLG4, SSR1, ADGRA1, MXRA8, KLHDC8A, TMEM258, CFL1, C2orf76, SEPTIN2, SRSF11, SYT6, EIF4G1, PLSCR3, HNRNPM, C20orf141, UROD, GJD3, DOCK2, ARHGDIA, SLC16A11, TPP2, CHI3L2, MARCHF5, HGS,
VWA1, PROM2, KCTD7, TMEM109, HES6, GTPBP3, MRM1, DGKE, MED31, GPHRB, POLG, TEX10, PBX1, MFAP3L, MICALL2, MST1, PHF12, ATP5PB, USP5, HTR3E, DNAJC25-GNG10, IL1RAPL2, ACVR1C, HDGF, BCAP31,
CRYZL1, LIMCH1, ACSF3, EPS8L2, CCDC159, CMPK2, UBXN11, ISLR, B3GNT7, PRMT3, HNRNPU, HHEX, LMO2, PITPNM1, CLMP, LRP4, DSCAM, BATF3, AUP1, NUDC, MTERF4, LRRC8D, KYAT1, MCEE, NINJ2,
NDEL1, NET1, KSR1, SH3RF2, SLC40A1, PLD3, SORD, DYNLT4, PTRHD1, ATL1, IK, GID4, SAXO5, AKAP10, HOXB4, VILL, CCDC93, RSPRY1, CITED4, RNF114, ACAP2, ATL2, OTUD5, PEDS1-UBE2V1, SSBP3,
ZFP3, CTC1, UBA7, CFAP92, GLIPR2, MRPS2, FOXP2, DPH2, EVX2, PLXNB3, FLNA, TRAJ26, PLD6, RFK, ENKD1, TBCEL, RNF185, ADAM10, MORF4L1, ADAM23, RBX1, MTDH, BEX2, SLC35F5, FADS2,
ISM1, NOL11, FAAP20, HINT2, MRPL21, SCAMP4, B9D1, CHCHD3, RSPH6A, FBN1, ZMYM2, MNT, KRT8, MTRF1L, TIA1, ZNF324, PTCH2, MYB, ARHGEF19, CISD2, MRTO4, SDHAF1, SERPINB9, TGIF2-RAB5IF, WDR62,
SDHC, ZC3H8, EXPH5, RASL12, EXD2, IBA57, SKI, TEF, PIGP, ATP6V0A1, ORAI3, TOR4A, NKAIN2, NHERF2, SDF2, NSUN3, SPPL3, LDAH, DYRK1B, RBM15, POMK, MBLAC1, DST, ACTRT2, GYPA,
WEE1, CTNNAL1, OXSR1, ODAD1, FEM1A, COPS7A, UBQLN4, LPAR2, OCIAD1, ISCU, UPRT, ST6GALNAC2, STX4, ZNF775, SOHLH2, CAPN7, CCDC33, EEF1G, VAX2, GNB1, NDUFB5, C12orf42, VEPH1, SLC50A1, MARCKSL1,
FCN3, DEPDC4, TTLL10, ADM, CKAP5, JOSD2, CCDC91, EXOC7, ABCF3, MDN1, NSD3, RAVER1, DR1, UQCRC2, NBPF1, VPS18, CEBPG, ARHGEF10L, TNS3, HOXC4, SND1, TKFC, MADD, AP4B1, ZDHHC11,
DRAP1, FGFRL1, WFIKKN2, TMEM185B, TMED10, MTRNR2L8, TBCK, LACTB2, ACTR6, CHIT1, GRIK3, ARFGEF2, VCAN, TGFBR3L, RAB22A, ROPN1L, TTI1, PNMT, SSU72, PRMT7, PTPRA, EIF1AD, SV2C, DPYSL2, COX7A2L,
CAVIN1, GLB1L, TMEM200C, SPTBN2, KMT5B, RTP1, ATP11A, GFOD1, NKX2-5, C19orf25, CTSB, PMF1, ATP7A, NUP133, PPTC7, SIX2, CHRM1, CTDSPL, SPAG17, ARID3C, RENBP, ARMCX3, PLA2G4B, MAP2K2, UBR3,
STON1, PDYN, BCL2L13, OAZ2, HORMAD1, ZNF687, LONP1, TTC6, AP3M1, RAET1G, GDF6, G3BP1, SLC1A4, ITM2A, BAZ1B, AP5Z1, DAAM1, USP35, CCDC9, LRP1, RNFT1, CD164L2, TENT5C, PTPDC1, IPO7,
IL9R, AKR1C1, FRMPD1, PHTF1, ATG13, PIAS4, ALDH1A3, XKR8, GART, TCEA3, FUT1, TPM1, CAPN14, RBBP4, WDR74, LDB1, RBM25, FGL1, DTX3, NUDCD2, HEATR1, TMEM248, LAMTOR3, G3BP2, KMT2B,
HPS1, PSRC1, NEURL2, NTMT1, HLA-DMA, FMR1, ESYT1, LIN28A, FXYD4, ITLN1, RALGPS1, EREG, OIP5, ZNF689, PPIL6, ST6GAL2, CTSL, PTPN23, FBXO39, CASKIN2, HMGXB3, POU2F1, FUBP1, POU2F3, ZNF683,
DRC9, POLD1, STK4, IRF8, KIF26A, ZNF771, C8orf44, ESRRA, CKM, GOLGA3, RARB, RFT1, IFFO2, FOXA1, DHDDS, GNPDA1, CTNNA1, IGF1, MAD1L1, SLC4A8, TEP1, MICAL2, EFCAB12, MAP3K5, ZC3H11A,
TXN, MON2, ZNF416, FAM229B, SCLY, UBE2M, CLCNKB, KRTAP10-12, KIAA0930, SLC49A4, APOC3, BMS1, BUB1, RAB30, MTFR1L, HCN4, SRP14, CTTNBP2, HCST, KIF19, CHAMP1, EFEMP2, ELOVL5, AJUBA, ASB8,
ARHGAP1, MLLT11, MAPK11, RFX1, TRAPPC12, GRN, THBD, KMT2D, COLGALT1, NCBP3, HCFC2, SMCR8, NDUFS2, PCF11, TXNDC2, ZNF573, SELENBP1, NARF, COMMD4, PUSL1, KLF11, FAM161A, TMEM39A, SAMD11, PROKR2,
DVL2, TFAP2E, KLHL24, PPP6C, SLC12A6, DNAJC19, TADA1, LYNX1, RPS11, STAT1, NFE2, DUSP9, SPATS2, PRXL2B, MTNAP1, SGMS1, DRC3, NR2F6, TNFRSF10B, CYGB, ZNF280A, MYO16, SYT12, MICU1, PRDM12,
BLCAP, NR2C2AP, PLBD2, GNA13, PEPD, C11orf98, AMN1, TMEM240, ANXA3, IL6R, PFN1, ZNF512, TCFL5, CHD1, DPH1, SLC25A29, TLL2, LRRC45, SEPTIN9, RNF123, LEO1, ALDH1B1, SOCS5, ABI2, VPS45,
ALX1, PEAR1, UBTF, CEBPB, TMEM239, GBX2, TRAP1, EHHADH, SBNO2, PCCB, NME2, TP53INP2, ETF1, APC, ILF3, ERBIN, HNRNPA3, NEURL3, P2RY2, BLOC1S3, PEX5, EFTUD2, RIT1, CHD4, SNRPB,
PRKAB1, TCN2, RHPN2, SGO1, ANXA6, CCDC169, ADAMTS7, MMRN2, SETMAR, POU3F2, SLC61A1, MTMR11, HINT1, SH3PXD2B
